Organism: Homo sapiens
Source: Harmonizome dataset CCLE Cell Line Gene Mutation Profiles
Set type: cell line
Association: gene-cell line associations by mutation of gene in cell line
Measurement: gene mutation by hybrid capture sequencing

Genes (89):
AAK1, ADAM28, ADCK1, ADCK5, ADGRG4, AKAP12, ALDH7A1, ARNT, ATR, AURKC, BRD3, CACNB2, CASP8, CEP43, CLTCL1, CREB3L2, DDR2, DGKB, DYRK1A, EIF3H, EPHA4, EPHA6, ERCC6, EXT1, FANCE,
FBLN5, FGFR2, FGFR3, FLI1, FN1, GRIA3, GRK4, HIF1A, HMGA2, HSP90AA1, ILK, ITPR2, KLK7, KRAS, LAMA1, MAML2, MAML3, MAP2K1, MAP3K1, MAP3K14, MAPKAPK3, MECOM, MMP1, MMP8, MTUS2,
MYLK, NCAM1, NEK2, NEK3, NFIA, NOTCH1, NPR1, NPRL2, NR1H2, NR3C1, NSD2, NUP214, PAX3, PDE4DIP, PDZRN4, PMS1, PRKCA, PRKDC, RASA1, RASGRF1, RBPJ, RECQL4, REM1, RPS6KA5, RPS6KA6,
SNX19, TCL6, TEC, TGFB2, TMEM123, TP53, TRIB1, TTN, UBE2O, UBR5, ULK4, URB2, VEGFC, VRK3

Set: PSN1
Human pancreatic adenocarcinoma cell line. (BRENDA Tissue and Enzyme Source Ontology, BTO_0005179)
